Organism: Homo sapiens
Source: ChEA3 tissue library, upper GI
Content: genes co-expressed with the factor in samples of this tissue

Co-expressed genes (300):
RPL7P36, RPS4XP9, RPL12P36, SIGLECL1, CTD-2587H24.1, ATP5PBP1, RPL22P19, ATP6V0E1P1, KCNK17, COL6A4P2, ZXDB, NUP210L, A1CF, EYA4, SIX2, SLC47A1, NBPF17P, CNTNAP5, UBE2V1P2, RPL36AP33, SCAND3P1, FAM180A, FRG1BP, GOLGA4, ACKR1,
ANKHD1, SSC5D, SUCO, ART5, ZNF460, MACF1, DICER1, DYRK1B, NANOGP5, ZNF181, DENND4C, CDC7, DST, STAG1, GJA1P1, ZFP37, LEP, USP34, PCDHGB3, RPL15P18, CEP192, EPG5, RP1-37M3.8, TAS2R15P, NBEAP1,
ARHGAP5, AC096921.2, PCDHGA4, UTRN, DENND4A, CTD-2540L5.9, RP11-460N11.2, PLCG2, HMGB3P9, R3HCC1L, CHCHD4P5, H2BC3, IFNK, AL590762.6, IFT70B, OSTCP8, NIN, ACO2, AP004289.2, SMG1P3, PPP1R12B, FAT4, AC019070.1, USP9X, FER1L6,
TAS2R19, SMG1, PRMT1P1, AKAP13, VPS13D, RP11-635N19.2, KMT2B, PRKCA, CTB-133G6.1, SHOC1, RP4-593M8.1, BMP2KL, ARHGEF2, KMT2C, RPS15AP16, PHF3, PFN1P2, H1-4, AC108925.1, AC109631.1, BLTP1, TNRC18P1, SYNE1, AC069542.1, CASP9,
SACK1A, NBEAL1, UBE4A, RNF133, H4C5, RALGAPA2, LNPEP, MED13L, HEMK2, RP11-521A24.1, COMMD3-BMI1, AL360294.1, FCF1P5, PLLP, LRP1, HUWE1, SLC35F5, RNF148, AC097721.1, PRDX3P4, MYSM1, CTIF, RNF213, PPEF2, AC009302.2,
RP11-351O1.4, DYRK1A, GS1-165B14.2, RP11-73M18.11, C10orf88, SLC37A2, UBR4, ZFP62, HECTD1, MAPK6P3, TAS2R46, TAS2R31, HIPK3, PTPRS, TREH, AC121251.1, MTMR3, SNRPGP18, RP11-767L7.1, HERC1, DMXL1, AHNAK, SYNE2, CTB-78O21.1, ARHGEF12,
ZNF33BP1, RP11-400G3.5, RPL7P14, CHMP4BP1, GPR52, RP11-1236K1.8, RP11-311B14.1, RP11-177N22.2, SLC2A3P2, USP27X, DENND11, RP11-603K19.1, AP1G1, RP11-216N14.7, DOP1A, AGKP1, AVPR1A, LAMC1, GCNT7, ARRDC4, LIFR, LGALS14, TXNIP, RNF138P1, PCDHGA7,
PIGFP2, RP11-767N6.2, RP11-345I18.4, QRSL1P3, RP11-174F8.1, RP11-963H4.2, WDR74, TMEM14EP, ZNF354B, SPTBN1, RP11-631M6.3, DUTP7, RP5-1049G16.4, ITGB3, RPL12P33, USP48, CYP2A7, AC012513.4, RP11-674I16.1, ATM, AC018442.1, RNF169, ACER2, AP000769.1, AC003989.4,
U51561.1, RP1-224A6.8, RP11-430C7.2, OPA1, AC003080.4, RP11-537E18.1, RP11-484D2.3, LYST, RANBP2, DDX17, RPS3AP44, SMG1P5, PKN2, MTRNR2L6, MTRNR2L8, H4C4, SPTAN1, ITGA1, DYNC1H1, RP11-193I22.2, AC073850.6, WDFY3, ZBED6, TMEM181, TAS2R3,
RP11-474L11.5, RP5-916O11.3, MTND4P14, ATP6V1G1P4, DOCK1, FOXJ3, VPS13C, RP11-340I6.4, COBLL1, VPS13A, LNX1, RP11-225N10.3, SEMA4C, BIRC6, TRPS1, NOTCH2NLA, IL6ST, AK3P5, ZFYVE9, YY2, USP54, MAN2C1, F5, SYDE2, ANTXR2,
LPP, RBL2, RP4-814D15.1, RPL21P111, CTH, RAP1GAP2, RAB11FIP1P1, MUCL3, DOCK11, PMS2P7, PINX1, ITPR2, SLC5A5, ZFP69, FAT3, SYT15, ASCC3, CRISPLD2, FBXO25, DHRS9, IL5, NID1, RIMBP3C, USP24, ANXA6,
NR2C2, AC013429.5, KRT18P31, PABPC4L, ITGAV, RP4-597J3.1, SLC41A2, LRBA, AC124914.3, UTP20, LTBP1, SLMAP, RP11-829H16.5, SLAIN2, AC006994.1, TMEM127, RP11-731D1.1, TTC3P1, HMGB1P23, PCDHGA11, ACACB, ASH1L, NSUN7, SPMIP11, RHBDF1

Transcription factor: ZNF407 (zinc finger protein 407)
